# FOXB1 (forkhead box B1)

Organism: Homo sapiens
Source: ChEA3 tissue library, heart
Content: genes co-expressed with the factor in samples of this tissue

Co-expressed genes (300):
CFAP95, RPL39L, NLRP7, FGF19, SYT6, RPRM, GUCA1A, TFAP2C, KLK8, EEF1B2P2, GALNT3, LEFTY1, VSTM2B, CRYGEP, PMAIP1, GDF3, DPPA2, SOX2, USP44, TERF1, MEIOB, TMEM125, KRTCAP3, EPHA1, SEPHS1,
RTP1, RP3-406A7.3, KLRG2, FA2H, GLDC, AP1M2, ZFP42, EPHX3, CYP2S1, LARGE2, CBLC, FAM120A2P, LHFPL4, RPSAP28, NANOGP8, CRIPTO3, PHC1, UTF1, NMU, CRIPTO, RND2, DRAXIN, RASAL1, RP11-389O22.4, CARMIL2,
CALB1, MAD2L2, FOXH1, L1TD1, ESRP2, MAGEA4, CLDN7, HHLA1, RP11-240B13.2, ECEL1, POU5F1, ZDHHC22, CNMD, KIF5A, FOXI3, GABRQ, CPNE9, C19orf84, DNMT3B, CAMKV, HTR2C, ETV4, GNG4, SMIM24, KDF1,
RPS23P7, FCHO1, VASH2, NANOGP2, ALPG, RP11-759L5.2, CLN8, CARMIL3, RP11-388B24.4, TERT, SUSD3, GRB7, RP11-864N7.2, MFSD6L, CKMT1B, RPS15AP25, RP11-214N15.5, FAM220CP, FGF4, KCNK12, AC104131.1, ECEL1P1, PDZD4, CKMT1A, DPPA5,
KCNG3, NKX1-2, C13orf42, SEMA6A, PIM2, TMEM132D, HTR1D, PAK1, RPS6P12, RHOV, PKMYT1, HES3, HTR3A, PABPC1L2B, DPEP3, CRYBG2, RBM46, RP11-28P17.3, PCDHA1, RP11-307I14.2, ZSCAN10, CRB3, RP3-406A7.1, MAP7, TESMIN,
PALM3, KLK13, HRH3, CRYGD, EEF1A1P17, PCSK9, ADGRG5, SPINT1, KRT8P5, EEF1A1P27, VRTN, RPL10L, RP11-640N20.6, CORO2A, GPR143, TUBB8P7, DAZL, AC114755.4, FBXL16, RPL4P3, RP11-166J22.1, SYN3, AJAP1, ZNF296, FBXO2,
POTEKP, GPC4, RPSAP11, RP11-229A12.2, GABRA5, FAM131B, MATK, SCGB3A2, CTD-2061E19.1, TKT, EEF1A1P15, PRKCG, MMP24, DCAF12L1, UBE2S, JPH4, AC108039.1, FXYD7, VSIG10L, FRAT2, RP11-104D3.2, EGR4, MT1G, ZDHHC19, AC104076.2,
AF165138.7, TP73, MEF2B, EPCAM, HMGA1P6, RP11-343B5.1, CNFN, RP11-204K16.1, NLRP2, CTD-2537I9.19, ACTL6B, ECEL1P2, RP11-543B16.2, FOXA3, CLDN3, BHLHE23, SALL3, RP11-126D17.1, UBBP4, CTB-85P21.1, CLDN6, RP5-837J1.1, RPS8P3, AC016577.1, AC006445.6,
RP11-313E4.1, TUBB8, RP11-440K22.1, AC009413.2, AC068137.13, CD164L2, BRSK2, RASGEF1A, SYT5, PNPLA5, ZNF165, RP11-538P18.1, ABHD12B, C2CD4C, PIPOX, PNMA5, PRSS8, RPL10P1, PHF21B, RP11-109P14.8, PLAAT5, RPL7AP38, SYNGR3, RP11-296A18.5, RP1-182O16.1,
RPS4XP21, RP11-481K9.4, RPL18P13, RP1-146I3.1, RP11-347C18.1, PIMREG, CTC-458A3.1, CRABP1, SLC7A3, CLPSL2, UBBP1, P2RX2, KCNQ2, HSP90AB6P, SELENOV, ALDOAP2, LSR, C1QL2, RP3-486I3.4, ACTBP2, DBNDD1, RP11-490K7.1, MTA3, RTN4R, RP11-486M3.3,
GPR160, RPL34P33, SERPINB9, NODAL, RPL7P5, DMRTB1, RP11-329A14.2, SCNN1G, RPS17P2, FOXJ1, CD19, DENND1C, MIS18A, TOP1MT, TTYH1, RP11-543E8.2, TCERG1L, RNASEH2A, ZNF398, RPSAP25, GAP43, RPLP1P11, RP11-627K11.1, NPM1P50, GDAP1L1,
SC22CB-1E7.1, FKBP1B, RP4-803A2.1, JPT1, ZIC2, ERAS, RP11-92C4.4, AC016712.2, CLIC1P1, RPL17P51, KREMEN2, RP11-804H8.5, RPS15AP9, RP11-277E18.2, CCDC92B, ADD2, PRR35, SLC7A10, GDPD2, ZNF581, UNC5A, SULT4A1, GAPDHP65, CD24, NSUN5
